Set: Familial psoriasis
Species: Homo sapiens
Database: Enrichr library DisGeNET
Set type: genes associated with a disease
Resource: https://www.disgenet.org

Genes (9):
- CARD14 (caspase recruitment domain family member 14)
- CARD10 (caspase recruitment domain family member 10)
- HLA-B (major histocompatibility complex, class I, B)
- S100A7 (S100 calcium binding protein A7)
- RBM45 (RNA binding motif protein 45)
- ZNF750 (zinc finger protein 750)
- HLA-DRB1 (major histocompatibility complex, class II, DR beta 1)
- IL10 (interleukin 10)
- HLA-C (major histocompatibility complex, class I, C)
